# Optic atrophy 6

Organism: Homo sapiens
Source: Enrichr library Rare Diseases GeneRIF Gene Lists
Set type: genes associated with a disease
Resource: https://www.ncbi.nlm.nih.gov/gene/about-generif

Genes (81):
TWNK, POLG, CRX, ACO2, MT-ND5, MT-ND6, CYP1B1, POLR3B, SMURF1, IQCB1, MT-ND4, NR2F1, SERAC1, DCAF17, CHM, IMPG2, CEP290, RAB3GAP1, NMNAT1, SPAST, TP53, MT-ATP6, WFS1, DNM1L, KIF1A,
MT-TW, OPA3, DCTN1, SRD5A3, SLC25A4, NSDHL, TBC1D20, POLR3A, PDE6B, MFN2, MTRFR, ABCA4, RDH12, RPE65, NKX6-2, ZNF592, MTHFR, GSTT1, SCYL1, BRAT1, LCA5, AP3B2, MAG, NDUFB11, RAB18,
CDKN1A, PLA2G6, GLRA1, RARS2, UCHL1, EIF2B5, POLG2, OPA1, NOS3, ATP1A3, BNIP3, AAAS, OPA8, BECN1, CDH1, GUCY2D, GSTM1, WDR73, TIMM8A, TNF, AIPL1, CRB1, CACNA1A, GBA2, ENO2,
RAB3GAP2, MECR, OPTN, MT-ND1, PAX6, TMEM126A
